# dol-P-Man:Man(7)GlcNAc(2)-PP-Dol alpha-1,6-mannosyltransferase activity

Organism: Saccharomyces cerevisiae S288C
Source: Gene Ontology annotations
Aspect: molecular function
Evidence codes: EXP inferred from experiment; IEA electronic annotation; IMP mutant phenotype

Catalysis of the reaction: an alpha-D-Man-(1->2)-alpha-D-Man-(1->2)-alpha-D-Man-(1->3)-[alpha-D-Man-(1->2)-alpha-D-Man-(1->3)-alpha-D-Man-(1->6)]-beta-D-Man-(1->4)-beta-D-GlcNAc-(1->4)-alpha-D-GlcNAc-diphospho-di-trans,poly-cis-dolichol + a di-trans,poly-cis-dolichyl beta-D-mannosyl phosphate = an alpha-D-Man-(1->2)-alpha-D-Man-(1->2)-alpha-D-Man-(1->3)-[alpha-D-Man-(1->2)-alpha-D-Man-(1->3)-[alpha-D-Man-(1->6)]-alpha-D-Man-(1->6)]-beta-D-Man-(1->4)-beta-D-GlcNAc-(1->4)-alpha-D-GlcNAc-diphospho-di-trans,poly-cis-dolichol + a di-trans,poly-cis-dolichyl phosphate + H+.

Genes annotated directly (1):
- ALG12 (dolichyl-P-Man:Man(7)GlcNAc(2)-PP-dolichol alpha-1,6-mannosyltransferase): enables, IMP PMID:10336995; EXP PMID:15987956; IEA

Identifier: GO:0052917
Synonyms: dolichyl-P-mannose:Man(7)GlcNAc(2)-PP-dolichyl mannosyltransferase activity; dolichyl-pyrophosphate Man7GlcNAc2 alpha-1,6-mannosyltransferase activity
Parent terms: is a alpha-1,6-mannosyltransferase activity; is a GlcNAc(2)-PP-Dol mannosyltransferase activity
